# alae morphology variant WBPhenotype:0001412

Organism: Caenorhabditis elegans
Source: WormEnrichr library Phenotypes WormBase 2018
Set type: genes associated with a phenotype

Genes (42):
ain-1 alg-1 alg-2 ali-1 bli-5 blmp-1 C08F8.10 calu-1 cut-6 dcr-1 dpy-10 dpy-11 dpy-17 dpy-18 dpy-2 dpy-3 dpy-5 dpy-7 dpy-8 dpy-9 dre-1 egl-18 lon-1 lon-2 lon-3
mag-1 mlt-10 ncbp-1 ncbp-2 nhr-25 nhr-67 puf-9 qua-1 ref-1 rol-6 sqt-1 sqt-2 sqt-3 T07D3.10 T07D3.11 ubc-12 xpo-1
